Organism: Dictyostelium discoideum
Source: Gene Ontology annotations
Aspect: molecular function
Evidence codes: IEA electronic annotation

Genes annotated directly: enables, IEA (5):
crtp1, crtp2, crtp3, DDB_G0278161, DDB_G0292132

GO term: xenobiotic transmembrane transporter activity
Enables the directed movement of a xenobiotic from one side of a membrane to the other. A xenobiotic is a compound foreign to the organism exposed to it. It may be synthesized by another organism (like ampicilin) or it can be a synthetic chemical.
Identifier: GO:0042910
Parent terms: is a transmembrane transporter activity
